# abnormal osteoclast differentiation

Organism: Mus musculus (genes given as human orthologs)
Source: Harmonizome dataset MPO Gene-Phenotype Associations
Set type: phenotype
Association: gene-phenotype associations from phenotyping studies of knockout mice
Measurement: association by various assays depending on phenotype

atypical production of or inability to produce the specialized phagocytic cells associated with the absorption and removal of the mineralized matrix of bone tissue (Mammalian Phenotype Ontology, MP_0008396)

Genes (72):
ADAM8 ADRB2 ANKH ATP2A2 ATP6V0D2 CAMK4 CCN3 CCR2 CD40LG CD44 CD47 CEBPB CLDN18 CLEC2D CNOT3 CSF1 CSF1R DCSTAMP DKK2 ESRRA FBLIM1 FOS FOSL2 GAB2 GPC3
GPR55 GPR68 GSN HCST HIVEP3 ID1 IGF2 IL17RB IL20RA IL6 IL6ST INPP4B INPP5D IRS1 JDP2 LEP LEPR LIF NFKB2 NLRP3 NOS1 NOS2 OSCAR PDK4 PLCG2
PTGER2 PTGER4 PTGS2 PTPRE RASSF2 RGS10 RUNX2 SH3BP2 SIGLEC15 SQSTM1 STAT1 SYK TLR4 TMEM64 TNFRSF11A TNFRSF11B TOB2 TRAF6 TYROBP VCP WAS XYLT1

Link: http://www.informatics.jax.org/searches/Phat.cgi?id=MP:0008396
